Organism: Homo sapiens
Source: DSigDB
Evidence: text mining of abstracts

Genes named with it (9):
- ARSA (arylsulfatase A): PMID 22023417, 23930257, 20394254, 21883125, 21897500
- BBS9 (Bardet-Biedl syndrome 9): PMID 23507688, 19954915, 21800548, 23890653, 22626893, 21665401
- CDT1 (chromatin licensing and DNA replication factor 1): PMID 24747667, 23748253, 22398969, 22398969, 23922910
- CYGB (cytoglobin): PMID 19924131, 22899355, 21743374, 20504256, 22285504, 21999760
- CYP2B6 (cytochrome P450 family 2 subfamily B member 6): PMID 21906384, 22527754, 23967712, 21149643, 23226058, 23385146
- CYP2C8 (cytochrome P450 family 2 subfamily C member 8): PMID 24788239, 21467605, 24214521, 19940985, 22569351, 24088607
- GYPE (glycophorin E (MNS blood group)): PMID 23991737, 23010468, 23010468, 23230132, 23230132, 22148986
- PPIG (peptidylprolyl isomerase G): PMID 22747548, 23623752, 21149643, 24237812, 23588782
- UGT2B7 (UDP glucuronosyltransferase family 2 member B7): PMID 23748253, 22398969, 21551257, 22352453, 20484152

Compound: codeine
